DGIdb Drug Targets 2026
Organism: Homo sapiens
Source: Harmonizome
Sets of proteins targeted by drugs by data aggregation

GALR3, GALR1, GALR2 (GALANIN-LIKE PEPTIDE)
MRPL36, RPSA (NEOMYCIN; A broad-spectrum highly toxic antibiotic or mixture of antibiotics produced by a streptomyces (Streptomyces fradiae) and used medically especially to treat local infections. (Chemical Entities of Biological Interest Ontology, CHEBI_7507))
CCR6 ([125I]CCL20 (HUMAN))
GRM1 (COMPOUND 23I [PMID: 17929793])
HTR1D, HTR1B, DRD3, HTR2B, HTR2C, HTR2A (S33084)
NFE2L2 (ISOPROPYL PALMITATE)
FPR3, FPR1, FPR2 (ANNEXIN I-(2-26))
OPRL1 (UFP-101)
CYP1A2, CYP2D6 (ACEPROMAZINE; A member of the class of phenothiazines that is 10H-phenothiazine substituted by an acetyl group at position 2 and a 3-(dimethylamino)propyl group at position 10. (Chemical Entities of Biological Interest Ontology, CHEBI_44932))
PIK3CD, PIK3CB, MTOR, PIK3CG, PIK3CA (COMPOUND 15A [PMID: 32069401])
LTBR (LYMPHOTOXIN Β2Α1 HETEROTRIMER)
RGS4 (5'-UMP)
TGFBR1 (TGF-BETA RI INHIBITOR III)
JAK2, FLT3 (FEDRATINIB HYDROCHLORIDE)
SLC1A5 (COMPOUND 25E [PMID: 38217503])
CHRNA2 (METOCURINE)
CHRM1, CHRM5, CHRM4, CHRM2, CHRM3 (ARECOLINE; A tetrahydropyridine that is 1,2,5,6-tetrahydropyridine with a methyl group at position 1, and a methoxycarbonyl group at position 3. An alkaloid found in the areca nut, it acts as an agonist of muscarinic acetylcholine. (Chemical Entities of Biological Interest Ontology, CHEBI_2814))
GYPA, CYP3A4, NPY, NPPC, TAC1, MAPK1 (ETHYL ETHER)
CTSL (ACETYLLEUCYL-LEUCYL-NORLEUCINAL; A tripeptide composed of N-acetylleucyl, leucyl and norleucinyl residues joined in sequence. (Chemical Entities of Biological Interest Ontology, CHEBI_2423))
VIPR2, VIPR1 (N-STEARYL-[NLE17]VIP)
IL3RA (AUTOLOGOUS CD123CAR-CD28-CD3ZETA-EGFRT-EXPRESSING T LYMPHOCYTES MB-102)
GLP1R (T-0632)
EDNRA (TBC-3711)
F2RL3 (GYPGKF-NH2)
NMBR (DNAL-CYC(CYS-TYR-DTRP-ORN-VAL)-NAL-NH2)
CELA1, CTSA, CYP24A1, IFNL3, KRAS (TELAPREVIR)
POLB, MAPK1, MAPT, EHMT2 (CHELERYTHRINE CHLORIDE)
OPRD1, OPRK1, OPRM1 (OXYMORPHONE HYDROCHLORIDE)
GHSR (MACIMORELIN ACETATE)
NPY2R (NPY-(22-36) (PIG))
